Organism: Drosophila melanogaster
Source: Alliance of Genome Resources disease annotations
Evidence codes: IEA electronic annotation

Associated genes (1):
- CngA (Cyclic nucleotide-gated ion channel subunit A): implicated via orthology, IEA based on CNGA1 (Hsa), Cnga1 (Mmu)

Disease: retinitis pigmentosa 49
A retinitis pigmentosa that has material basis in mutation in the CNGA1 gene on chromosome 4p12.
Identifier: DOID:0110377
Synonyms: CNGA1-RELATED RETINOPATHY; progressive retinal atrophy, CNGA1-related; progressive retinal atrophy, due to CNGA1; RP49
Parent terms: is a retinitis pigmentosa
